# cystic nephroma

Organism: Homo sapiens
Source: Harmonizome dataset DISEASES Text-mining Gene-Disease Association Evidence Scores
Set type: disease
Association: gene-disease associations from automated text-mining of biomedical literature
Measurement: association by text-mining

Genes (21):
- DICER1 (dicer 1, ribonuclease III)
- PGR (progesterone receptor)
- WT1 (WT1 transcription factor)
- KRT7 (keratin 7)
- CD2AP (CD2 associated protein)
- SS18 (SS18 subunit of BAF chromatin remodeling complex)
- NCAM1 (neural cell adhesion molecule 1)
- LATS1 (large tumor suppressor kinase 1)
- MAF (MAF bZIP transcription factor)
- AMACR (alpha-methylacyl-CoA racemase)
- PGRMC1 (progesterone receptor membrane component 1)
- ESR1 (estrogen receptor 1)
- MYOG (myogenin)
- NKX2-1 (NK2 homeobox 1)
- CALB2 (calbindin 2)
- RNASEH2A (ribonuclease H2 subunit A)
- KRT19 (keratin 19)
- FUT4 (fucosyltransferase 4)
- IGF2 (insulin like growth factor 2)
- MB (myoglobin)
- ALK (ALK receptor tyrosine kinase)
